Relations of Homo sapiens BANF2 in curated interaction databases, through Pathway Commons

BANF2 interacts with ADAMTSL4 (IntAct/BioGRID) [PMID 32296183]; APAF1 (BioGRID) [PMID 33961781]; BANF1 (IntAct/BioGRID) [PMID 32296183, 33961781]; BEND7 (IntAct/BioGRID) [PMID 32296183]; CFP (IntAct/BioGRID) [PMID 32296183]; CRX (IntAct/BioGRID) [PMID 32296183]; CRYBA1 (IntAct/BioGRID) [PMID 32296183]; DDIT4L (IntAct/BioGRID) [PMID 32296183]; DNAAF4 (IntAct/BioGRID) [PMID 32296183]; DUSP23 (IntAct/BioGRID) [PMID 32296183]; INCA1 (IntAct/BioGRID) [PMID 32296183]; KRTAP13-1 (BioGRID) [PMID 32296183]; MTUS2 (IntAct/BioGRID) [PMID 32296183]; NTAQ1 (IntAct/BioGRID) [PMID 32296183]; OXSR1 (BioGRID) [PMID 33961781]; PRDM6 (IntAct/BioGRID) [PMID 32296183]; PSMA1 (IntAct/BioGRID) [PMID 32296183]; SERTAD1 (IntAct/BioGRID) [PMID 32296183]; STK39 (BioGRID) [PMID 33961781]; TCF4 (IntAct/BioGRID) [PMID 32296183]; XPC (BioGRID) [PMID 33961781].
BANF2 is in a complex with ACTB (CORUM) [PMID 17620012]; BANF1 (CORUM) [PMID 16337940]; C1QBP (CORUM) [PMID 17620012]; CHD4 (CORUM) [PMID 17620012]; DPY30 (CORUM) [PMID 17620012]; EMD (CORUM) [PMID 17620012]; H1-1 (CORUM) [PMID 17620012]; H3C1 (CORUM) [PMID 17620012]; H3C10 (CORUM) [PMID 17620012]; H3C11 (CORUM) [PMID 17620012]; H3C12 (CORUM) [PMID 17620012]; H3C2 (CORUM) [PMID 17620012]; H3C3 (CORUM) [PMID 17620012]; H3C4 (CORUM) [PMID 17620012]; H3C6 (CORUM) [PMID 17620012]; H3C7 (CORUM) [PMID 17620012]; H3C8 (CORUM) [PMID 17620012]; HDAC1 (CORUM) [PMID 17620012]; HDAC3 (CORUM) [PMID 17620012]; HNRNPU (CORUM) [PMID 17620012]; LMNA (CORUM) [PMID 17620012]; LMNB1 (CORUM) [PMID 17620012]; MCM2 (CORUM) [PMID 17620012]; MCM4 (CORUM) [PMID 17620012]; MCM6 (CORUM) [PMID 17620012].
BANF2 is in a complex with MED4 (CORUM) [PMID 17620012]; NMI (CORUM) [PMID 17620012]; RB1 (CORUM) [PMID 17620012]; RBL1 (CORUM) [PMID 17620012]; RBL2 (CORUM) [PMID 17620012]; RCOR1 (CORUM) [PMID 17620012]; SAP130 (CORUM) [PMID 17620012]; SAP18 (CORUM) [PMID 17620012]; SMARCB1 (CORUM) [PMID 17620012]; SMARCC1 (CORUM) [PMID 17620012]; SMARCC2 (CORUM) [PMID 17620012]; SPTAN1 (CORUM) [PMID 17620012]; TBL1XR1 (CORUM) [PMID 17620012]; TBL1Y (CORUM) [PMID 17620012]; TMPO (CORUM) [PMID 16337940]; TRIM28 (CORUM) [PMID 17620012].